cellular response to glyceraldehyde
Homo sapiens, Gene Ontology annotations

Any process that results in a change in state or activity of a cell (in terms of movement, secretion, enzyme production, gene expression, etc.) as a result of a glyceraldehyde stimulus.

Identifier: GO:1905631
Parent terms: is a cellular response to monosaccharide stimulus; is a response to glyceraldehyde
Aspect: biological process
Evidence codes: IEA electronic annotation

Genes annotated directly (1):
- PLCB1 (phospholipase C beta 1): involved in, IEA
